TG(22:1(13Z)/18:2(9Z,12Z)/22:6(4Z,7Z,10Z,13Z,16Z,19Z))
Homo sapiens, Harmonizome dataset HMDB Metabolites of Enzymes

Link: http://www.hmdb.ca/metabolites/HMDB51678
Set type: metabolite
Association: protein-metabolite associations by manual literature curation
Measurement: association by literature curation

Genes (34):
APOA4, APOC3, APOA1, CES1, LIPC, MTTP, PNLIP, CPT1A, PLB1, MOGAT3, PNLIPRP2, PNLIPRP1, CETP, SLC27A1, PNPLA4, CD36, CPT1B, MGLL, LIPA, CPT2, MOGAT2, P4HB, PNPLA3, DGAT1, LIPG,
LIPE, CEL, LPL, APOB, APOE, MOGAT1, APOA5, LIPF, DGAT2
